Term: neonatal diabetes mellitus
Species: Homo sapiens
Database: DISEASES (Jensen lab), knowledge channel; confidence from 1 to 5
Description: A diabetes mellitus that is characterized by hyperglycemia occurring within the first 6 months of life.
Identifier: DOID:11717
Synonyms: diabetes mellitus syndrome in newborn infant; neonatal diabetes
Parent terms: is a Infant, Newborn, Diseases; is a diabetes mellitus
Child terms with annotated genes: permanent neonatal diabetes mellitus (5)

Genes annotated directly: confidence 5, MedlinePlus (5):
- INS (insulin)
- PDX1 (pancreatic and duodenal homeobox 1)
- ABCC8 (ATP binding cassette subfamily C member 8)
- KCNJ11 (potassium inwardly rectifying channel subfamily J member 11)
- GCK (glucokinase)
